Organism: Xenopus tropicalis
Source: Alliance of Genome Resources disease annotations
Evidence codes: IEA electronic annotation

Associated genes (1):
- atp6ap2 (ATPase, H+ transporting, lysosomal accessory protein 2): implicated via orthology, IEA based on ATP6AP2 (Hsa)

Disease: congenital disorder of glycosylation type IIr
A congenital disorder of glycosylation type II that is characterized by infantile onset of liver failure, recurrent infections due to hypogammaglobulinemia, and cutis laxa and that has material basis in hemizygous mutation in the ATP6AP2 gene on chromosome Xp11.
Identifier: DOID:0051048
Synonyms: CDG2R; CDG IIr; CDGIIR
Parent terms: is a congenital disorder of glycosylation type II; is a X-linked recessive disease
